Organism: Caenorhabditis elegans
Source: WormEnrichr library Phenotypes WormBase 2018
Set type: genes associated with a phenotype

Genes (104):
- arp-1 (Actin)
- B0250.3 (pseudo)
- B0250.7 (DUF4258 domain-containing protein)
- blmp-1 (B lymphocyte-induced maturation protein 1 homolog)
- bop-1 (Ribosome biogenesis protein BOP1 homolog)
- C27A2.12 (Histidine acid phosphatase)
- C42C1.3 (Ovule protein)
- cam-1 (Tyrosine-protein kinase receptor cam-1)
- cct-2 (T-complex protein 1 subunit beta)
- cct-4 (T-complex protein 1 subunit delta)
- cct-8 (CCT-theta;T-complex protein 1 subunit theta)
- cec-2 (Chromo domain-containing protein)
- clec-205 (C-type lectin domain-containing protein)
- cox-16 (Cytochrome c oxidase assembly protein COX16 homolog, mitochondrial)
- crn-3 (Exosome complex component 10 homolog)
- crn-5 (Exosome complex component RRP46 homolog)
- cyh-1 (Cyclin-H)
- dohh-1 (Deoxyhypusine hydroxylase)
- dpy-10 (Cuticle collagen dpy-10)
- E03H4.8 (COPA/B second beta-propeller domain-containing protein)
- eat-3 (Dynamin-like GTPase OPA1, mitochondrial)
- eif-1 (SUI1 domain-containing protein)
- F07E5.5 (CCHC-type domain-containing protein)
- F25H8.2 (H/ACA ribonucleoprotein complex non-core subunit NAF1)
- F29A7.6 (Protein F29A7.6)
- F37B12.3 (ditrans,polycis-polyprenyl diphosphate synthase)
- F42A8.1 (uncharacterized protein)
- F55F10.1 (Midasin;VWFA domain-containing protein)
- gakh-1 (Protein kinase domain-containing protein)
- garr-1 (putative H/ACA ribonucleoprotein complex subunit 1-like protein)
- gldi-1 (NLE domain-containing protein;WD_REPEATS_REGION domain-containing protein)
- gpch-1 (G patch domain-containing protein 1 homolog)
- gss-1 (Glutathione synthetase)
- gtf-2E1 (HTH TFE/IIEalpha-type domain-containing protein)
- gtf-2H1 (BSD domain-containing protein)
- H06I04.3 (Putative rRNA methyltransferase;rRNA methyltransferase)
- hlh-12 (Helix-loop-helix protein hlh-12)
- iff-2 (Eukaryotic translation initiation factor 5A-2)
- ifg-1 (MIF4G domain-containing protein)
- K04C2.2 (DNA polymerase V)
- laat-1 (Lysosomal amino acid transporter 1)
- let-355 (RNA helicase)
- let-858 (Pre-mRNA-splicing factor CWC22 homolog)
- lpd-8
- marc-2 (RING-CH-type domain-containing protein)
- mask-1 (Ankyrin repeat and KH domain-containing protein mask-1;K Homology domain-containing protein)
- mct-6 (Major facilitator superfamily (MFS) profile domain-containing protein)
- mdt-30 (Glutamine/asparagine-rich protein mdt-30)
- mdt-4 (Mediator of RNA polymerase II transcription subunit 4)
- mop-25.2 (MO25-like protein 2)
- nhr-61 (Nuclear hormone receptor family member nhr-61;Nuclear receptor)
- npp-21 (TPR_MLP1_2 domain-containing protein)
- nst-1 (Guanine nucleotide-binding protein-like 3 homolog)
- nsun-1 (26S rRNA (cytosine-C(5))-methyltransferase nsun-1)
- pbs-3 (Proteasome subunit beta type-3)
- pdcd-2 (MYND-type domain-containing protein)
- pigb-1 (Mannosyltransferase)
- pno-1 (RNA-binding protein pno-1)
- popl-4 (Ribonuclease P protein subunit p29)
- popl-7 (Protein kish)
- pro-1 (Pre-rRNA-processing protein pro-1)
- pro-2 (Nucleolar complex protein 2 homolog)
- rbm-28 (RRM domain-containing protein)
- rbmx-2 (RRM domain-containing protein)
- rpb-6 (putative DNA-directed RNA polymerases I, II, and III subunit RPABC2)
- rpl-10L (Large ribosomal subunit protein uL16)
- rpl-22 (Large ribosomal subunit protein eL22)
- rpl-34 (Large ribosomal subunit protein eL34)
- rpl-37A (Large ribosomal subunit protein eL43)
- rpl-5 (Large ribosomal subunit protein uL18)
- rpl-8 (Large ribosomal subunit protein uL2)
- rplp-2.2 (Large ribosomal subunit protein P2)
- rps-15A (Ribosomal Protein, Small subunit)
- rps-29 (Small ribosomal subunit protein uS14)
- rrp-8 (Ribosomal RNA-processing protein 8)
- rsp-7 (putative splicing factor, arginine/serine-rich 7)
- sams-1 (putative S-adenosylmethionine synthase 1)
- snpc-1.1 (snRNA-activating protein complex subunit 1)
- T01B7.5 (Sas10 C-terminal domain-containing protein)
- T14B4.19 (Tantalus domain-containing protein)
- T22H9.1 (rRNA biogenesis protein RRP36)
- tag-151 (Pre-rRNA-processing protein TSR1 homolog)
- tftc-3 (TPR_REGION domain-containing protein)
- tln-1 (FERM domain-containing protein;I/LWEQ domain-containing protein;Talin central domain-containing protein)
- toe-1 (HEAT repeat-containing protein 1 homolog)
- tsr-2 (Pre-rRNA-processing protein TSR2 homolog)
- ufd-1 (Ubiquitin fusion degradation protein 1 homolog)
- ulp-4 (Ubiquitin-like protease 4)
- Y17G7B.18 (putative RNA methyltransferase Y17G7B.18)
- Y41C4A.9 (Digestive organ expansion factor homolog)
- Y41D4B.11 (DUF1014-domain-containing protein)
- Y41D4B.4 (TPR-like protein)
- Y49F6B.2 (Fcf2 pre-rRNA processing C-terminal domain-containing protein)
- Y53C12B.1 (U3 small nucleolar RNA-associated protein 13 C-terminal domain-containing protein)
- Y57A10A.27 (Armadillo repeat-containing protein 4)
- Y57E12AL.1 (Serine incorporator 1)
- Y62E10A.24 (Ribonuclease P protein subunit p20)
- Y77E11A.7 (Dynein heavy chain;Dynein heavy chain 1, axonemal;PHD finger protein 10;SET domain-containing protein)
- Y92H12BL.1 (TRAM domain-containing protein;Threonylcarbamoyladenosine tRNA methylthiotransferase)
- ZK1127.4 (Protein BCCIP homolog)
- ZK1127.5 (putative RNA 3'-terminal phosphate cyclase-like protein)
- ZK546.19 (uncharacterized protein)
- ZK856.11 (putative RNA-binding protein EIF1AD)
- ZK856.19 (uncharacterized protein)

Gene list: patchy coloration WBPhenotype:0001029
